Organism: Homo sapiens
Source: ChEA3 tissue library, osteoblast
Content: genes co-expressed with the factor in samples of this tissue

Co-expressed genes (300):
FGF13, AC008072.1, NDUFB9P1, RP11-124L9.2, C4BPB, ZNF670-ZNF695, RP11-1023L17.2, ACSM2A, AKR1B15, PDE6A, INSL6, YBX1P7, ANKRD36BP2, ZNF385C, CCL16, FBXO15, RP11-346C16.6, ZNF483, GALR1, RP11-455G16.1, EFCAB12, DIPK2B, EYS, RP11-452D2.2, RDH16,
HMGN1P12, NPAP1, ANXA13, TMEM236, TAC4, GUSBP2, NCMAP, STK33, DNAJC19P6, APOL4, CD6, CFAP69, GADL1, HTN1, RP11-719K4.7, IGSF6, ERVW-1, KCNV1, ALOX12P2, IGFL4, TMC2, ITK, ADH4, CCDC122, ZNF429,
SLC28A2, UNC80, COX5BP3, AL023806.1, ADGRF1, EFCAB3, RP11-526A4.1, CSMD3, STK31, FAM47E, CAPS2, HELB, HTRA4, TMPRSS4, KLRD1, SULT1C5P, HCAR1, ACOXL, GOLGA2P5, FCRL5, KIAA2012, RP1-76C18.1, RPAP2, RP11-749H20.3, MYORG,
NOPCHAP1, ZNF26, ASPA, SMAD2, CCDC125, FAM186A, ATP9B, CCDC30, ADGRE2, ANKLE1, RP11-386I23.1, TOGARAM2, ONECUT3, FYB2, PLEKHD1, AC109344.1, OLA1P3, ATP10B, ASB4, FRK, DNM1P51, FTO, RP11-188P8.3, IQCF3, TPH2,
MYLK3, CFAP221, ZBP1, TCEANC, HLA-DQA1, MGAT4C, LRRC74B, FAM228B, PATE4, RP5-1063M23.3, DCDC1, CHP2, ZNF430, RP4-682E18.1, ARHGAP15, OR7D2, MPV17L, ADAM32, SERPINA10, FER1L5, OTUD4P1, ZNF562, CYB5R4, ABO, MEGF11,
ZNF19, PRDM7, F2RL3, AL596220.1, SLFN12L, POTEC, MTRFR, REL, PPP5D1P, ZNF766, ZNF471, RORC, C10orf53, SEC14L6, TMEM213, NRSN1, CIAO2AP1, HTN3, PLIN5, ZBTB3, SLC6A20, CTD-2110K23.1, RP11-169L17.3, ADGRD2, GRHL2,
TTC7B, ATP5MGL, CCDC169, ABCB5, ZNF383, CTD-2311M21.2, ZNF233, RP11-467I20.4, PCDHA4, PIK3C2G, LINC02898, MRPS17P1, RP11-823P9.3, MYH7B, ZNF675, ZNF611, B4GALNT2, STMND1, ODF2L, NCKAP1L, ZNF382, FAM135B, CFAP107, RP11-307A17.2, EPPIN,
CYP3A5, TEX9, INMT, SLC22A25, USP8, ATXN3, SLC35E3, HMGB1P23, KIR3DX1, SLC25A39P1, SACK1F, ZNF200, CTD-2554C21.2, KCNE1, MYO15A, WDPCP, SPATA6L, HNRNPA1P54, ZNF891, MUC5B, NWD1, PTPN7, SPN, DPY19L2P2, MIPOL1,
AC084290.2, RP11-98J23.1, MRLN, LILRB4, TMEM212, CYB5R5, GTF2IP7, ZNF431, ZNF554, NATP, RP11-492M19.3, NUGGC, SFT2D2, IGKV1-33, RP11-116O11.2, SLC6A2, RGSL1, ALDH8A1, AL365202.1, C12orf76, MCF2L2, GULOP, RP11-234P3.4, ZNF445, TTYH1,
SLC14A2, IBA57, PCBD2, SIDT1, IYD, RP3-492P14.2, LSM3P2, RGR, ZNF713, ADGRG2, OPRD1, AC011242.5, GSTO2, IGHVII-20-3, ESCO1, RP11-74M13.4, E2F3P2, ZBTB8B, SSTR2, RP11-221H10.1, MARCKSL1P2, NMNAT1, CFTR, NOS1, OPHN1,
RP11-536C10.3, RP11-583F2.1, NXNL2, TRAPPC3L, KRT18P1, ZDHHC15, SIGLEC8, RP11-9J18.1, AGBL1, KIAA1328, RP11-384L8.2, ZNF519, AGO3, HMGB3P18, RP1-85D24.3, ASB3, RP11-226E21.4, ZNF765, LRRC57, LST1, DNAH6, REDIC1, KIF6, CTD-2017C7.3, SNX29P2,
LY9, DELEC1, RP11-111M22.2, CASP10, SLC1A6, UTS2B, NOX5, RBPMSLP, FABP5P5, ZNF99, RP11-124D2.7, SRGAP3, RP11-398A8.1, ZBTB25, RPL21P122, ODAD1, RNF125, MRPS21P7, FAM241A, NIBAN3, ZNF774, ELOA3P, H2BC15, SULT1B1, MTARC1

Transcription factor: CTCFL (CCCTC-binding factor like)
